Organism: Arabidopsis thaliana
Source: Gene Ontology annotations
Aspect: molecular function
Evidence codes: EXP inferred from experiment; IBA biological aspect of ancestor; IDA direct assay; IEA electronic annotation

Genes annotated directly (1):
- UGLYAH: enables, IDA PMID:19935661; EXP PMID:20038185; EXP PMID:22493446; IDA PMID:23940254; 2 more

GO term: ureidoglycine aminohydrolase activity
Catalysis of the reaction: (S)-2-ureidoglycine + H2O = (S)-ureidoglycolate + NH4+.
Identifier: GO:0071522
Parent terms: is a hydrolase activity, acting on carbon-nitrogen (but not peptide) bonds, in linear amidines
